# calcium ion homeostasis

Organism: Homo sapiens
Source: Gene Ontology annotations
Aspect: biological process
Evidence codes: IBA biological aspect of ancestor; IDA direct assay; IEA electronic annotation; IMP mutant phenotype; ISS sequence or structural similarity; NAS non-traceable author statement

Any process involved in the maintenance of an internal steady state of calcium ions within an organism or cell.

Genes annotated directly (24):
- PSEN2 (presenilin 2): involved in, IBA
- ATP6V1B1 (ATPase H+ transporting V1 subunit B1): involved in, IMP PMID:20622307
- WFS1 (wolframin ER transmembrane glycoprotein): involved in, IDA PMID:14527944; IEA; IBA
- TRPV6 (transient receptor potential cation channel subfamily V member 6): involved in, ISS
- ZNHIT1 (zinc finger HIT-type containing 1): involved in, ISS; IEA
- SLC24A4 (solute carrier family 24 member 4): involved in, ISS (occurs in hypothalamus; occurs in neuron); IEA
- TRPV5 (transient receptor potential cation channel subfamily V member 5): involved in, ISS; IEA
- CALHM5 (calcium homeostasis modulator family member 5): involved in, ISS; IEA
- CIB3 (calcium and integrin binding family member 3): involved in, IBA
- SELENON (selenoprotein N): involved in, IMP PMID:19557870; IBA
- CAV1 (caveolin 1): involved in, ISS
- ABCC6 (ATP binding cassette subfamily C member 6): involved in, IDA PMID:28592560; IEA
- SLC8A1 (solute carrier family 8 member A1): involved in, ISS; ISS (occurs in heart)
- GRIN1 (glutamate ionotropic receptor NMDA type subunit 1): involved in, ISS
- FAM20A (FAM20A golgi associated secretory pathway pseudokinase): involved in, IMP (occurs in kidney) PMID:23434854
- ASPH (aspartate beta-hydroxylase): involved in, IDA PMID:15302852
- ALPL (alkaline phosphatase, biomineralization associated): involved in, IDA PMID:28592560; IEA
- CIB2 (calcium and integrin binding family member 2): involved in, ISS; IBA; IEA
- CYP27B1 (cytochrome P450 family 27 subfamily B member 1): involved in, IMP PMID:9415400
- TMTC2 (transmembrane O-mannosyltransferase targeting cadherins 2): involved in, IMP PMID:24764305
- S100A14 (S100 calcium binding protein A14): involved in, NAS PMID:16682778
- ITPR3 (inositol 1,4,5-trisphosphate receptor type 3): involved in, IMP PMID:32949214; IMP PMID:39560673
- PSEN1 (presenilin 1): involved in, IBA
- JPH2 (junctophilin 2): involved in, IDA PMID:20095964

Genes annotated directly: involved in, IEA (7):
PTH, ANKH, SPP1, FGF23, NT5E, CALB1, WNK4

Shown not to apply (1):
- SNCA (synuclein alpha): involved in, IDA PMID:12239163

Further genes annotated to more specific terms (169):
STIM1, RYR1, CASQ2, ATP13A5, ADORA1, SLC24A5, ANK2, CHRNA7, TRPC5, EDN2, SYNPO, ADCY8, CCL13, HERPUD1, DRD4, MICU2, CCR2, ATP2C2, CCL3, DHRS7C, HTR2B, ATP2B1, RGN, TRPC7, ATP2A2,
SELENOK, CACNB2, TRPV4, TPT1, TRPA1, BAK1, ITPR1, CNR1, ATP2C1, STC1, NPY, TMEM203, ATP2B4, ATP13A1, BNIP3, PKHD1, ATP13A2, TGM2, NPPC, DMTN, CCL7, SLC24A2, CALCA, SLC8A2, P2RY1,
ATP2B3, CLCC1, STOML2, SLC25A23, CCL15, TRPC4, CAMK2D, GRID2IP, PLN, ELANE, MCUR1, BCL2, ATP2B2, GCM2, EDN3, TMEM178A, DRD2, KCNK16, SLC24A3, EDNRA, TMEM64, VPS54, TPCN2, CARTPT, CDH23,
KCNH1, CACNB4, CALB2, SLC25A27, PDZD8, AFG3L2, CAV3, TMCO1, C19orf12, MYH7B, CALCB, CCL14, GPER1, RMDN3, SMDT1, P2RX1, HTR2C, FATE1, DMPK, RYR2, RAP1GDS1, CXCL12, ATP13A4, CNGB1, SLC8A3,
CDH5, HTR2A, TNNI3, NPTN, SLC35G1, PACS2, ATP2A3, OSBPL2, HRC, ATP13A3, TSPOAP1, MCU, CCL19, CHERP, MICU1, CAV2, RYR3, CCR1, CCL1, CCL23, SPPL2C, TMEM165, CCL5, SLC24A1, CALR,
ATP2A1, TRPC3, ATP1B1, PTH1R, TRPC1, TRDN, STC2, MICU3, CD40, WNT5A, HCRTR1, CCL11, STIM2, KCTD17, CCL8, DRD3, YWHAE, TRPC6, FZD9, HCRTR2, CACNA1D, THADA, CCDC47, CLN3, TUNAR,
VAPB, MCUB, CACNA1A, BOK, F2, MAIP1, PML, EDN1, CTRC, CSRP3, DRD5, SLC10A7, LETM1, SLC30A1, SLC8B1, BAX, SV2B, ANXA6, CASR

Identifier: GO:0055074
Synonyms: regulation of calcium ion concentration
Parent terms: is a monoatomic cation homeostasis; is a inorganic ion homeostasis
Child terms with annotated genes: intracellular calcium ion homeostasis (177)
